vesicle localization
Sus scrofa, Gene Ontology annotations

Any process in which a vesicle or vesicles are transported to, and/or maintained in, a specific location.

Identifier: GO:0051648
Synonyms: cytoplasmic vesicle localization; establishment and maintenance of vesicle localization; vesicle localisation
Parent terms: is a organelle localization
Child terms with annotated genes: secretory granule localization (9); establishment of vesicle localization (59); pigment granule localization (6); synaptic vesicle localization (37)
Aspect: biological process
Evidence codes: IEA electronic annotation

Genes annotated directly (1):
- MYO1A (myosin IA): involved in, IEA

Further genes annotated to more specific terms (67):
A0A287AYW1, A0A287B0H3, AP3B1, AP3D1, AP3S2, BICDL1, BICDL2, BLOC1S1, BLOC1S2, BLOC1S3, BLOC1S4, BLOC1S5, BSN, BTBD8, CADPS, CADPS2, CCDC186, CDH2, CLN3, COPS5, CTNNB1, DNM1, DNM2, DNM3, DTNBP1,
DYNC1I1, F1RZ35, FYCO1, HAP1, HTT, KIF16B, KIF1C, KIF5B, KIF5C, KIFC2, LIMK2, LIN7A, LIN7B, MREG, MX1, MX2, MYO5A, NLGN1, PDZD11, PPFIA2, RAB11A, RAB17, RAB1A, RAB27A, RAB3A,
SCRIB, SNAPIN, SNCA, SPG11, STXBP1, STXBP2, STXBP3, SYN2, SYN3, SYNDIG1, TESK1, TMEM230, TRAK2, TRIM46, UNC13A, UNC13C, VAMP7
